GnRH secretion
Rattus norvegicus, miEAA, KEGG mature

microRNAs (7):
rno-miR-290, rno-miR-384-5p, rno-miR-133a-3p, rno-miR-1-3p, rno-miR-30c-1-3p, rno-miR-135a-5p, rno-let-7a-5p
